# positive regulation of macrophage apoptotic process

Organism: Rattus norvegicus
Source: Gene Ontology annotations
Aspect: biological process
Evidence codes: ISO sequence orthology; ISS sequence or structural similarity

Any process that activates or increases the frequency, rate or extent of macrophage apoptotic process.

Genes annotated directly (3):
- Cdkn2a (cyclin-dependent kinase inhibitor 2A): involved in, ISO
- Sirt1 (sirtuin 1): involved in, ISO
- Mef2c (myocyte enhancer factor 2C): involved in, ISS; ISO

Identifier: GO:2000111
Parent terms: is a positive regulation of myeloid cell apoptotic process; is a positive regulation of leukocyte apoptotic process; is a regulation of macrophage apoptotic process
Regulates: positively regulates macrophage apoptotic process
